Organism: Homo sapiens
Source: ChEA3 tissue library, prostate
Content: genes co-expressed with the factor in samples of this tissue

Co-expressed genes (300):
CIB2, COPS6, ASL, MEA1, TRMT2A, MRGBP, ALKBH7, ESS2, SLC2A8, NTMT1, CTU1, SUPT4H1, TIMM22, DALRD3, FUZ, JMJD8, LIN7B, FDX2, MIEN1, SMDT1, HDDC2, ZNRD2, GEMIN7, ORMDL2, TRAPPC2L,
POLR2L, STK16, THAP7, ZNF414, MPV17L2, UQCC3, FOXH1, NMT1, DGCR6, TM7SF2, ZNF771, DNASE2, RNASEK-C17orf49, TMEM223, NDUFS6, DEGS2, DHRS7B, OAZ1, YIPF2, AD000671.6, CTC-260F20.3, CCDC107, NDUFA3, MED16, SRPK2P1,
NENF, DGAT1, ALKBH4, MRPS11, MESD, WDR45, TBCAP3, RP11-290O12.1, SIL1, MGMT, METRN, TIMM13, BRICD5, CTD-2192J16.22, SUN3, RPL23AP57, CABP7, RPL12P27, DPP6, RP11-734E19.1, SURF2, SIX3, ZNF576, FIBP, TIMM8B,
RP11-90O23.1, GINS2, DNAJC17, GFER, CTC-484M2.1, AC007192.4, GP1BB, KRTAP5-4, BLOC1S1, LIPT2, POLD4, P2RY11, ZNF428, RSPH9, RP11-130L8.3, ELOB, GABBR2, NCR1, ECE2, RP11-480O10.2, RMND5B, RP11-10G12.2, TMEM11, XRCC1, YWHAEP1,
NPM1P4, RP11-434D2.9, FAM229B, RP11-542C16.2, MMP24, SLC25A17, TIMM50, PAICSP1, MGC2752, TEKT3, ANKRD19P, ENOX2, LL0XNC01-131B10.2, SLC60A2P1, PTGDR2, RP4-785G19.2, EMILIN3, SPDYE7P, RP11-315D16.2, CRK, TREX2, IMP4, NELFE, RP1-296G17.3, DRG1,
DNAJB12, RP5-928E24.4, DCTN2, DBIL5P, P2RX6, DND1, TTC36, SLC13A1, NR2C2AP, NR1I3, FOXP3, HMGB1P1, RPL5P9, RPGRIP1, SPOUT1, RPF2, ST13P2, PHKG1, GS1-309P15.4, SLC49A3, KHK, HADHA, PPCDC, RPL13AP6, ST13P3,
MTND4P30, CD72, SLC39A4, RPS26, AC091492.2, BRD7P2, MBD4, FRG1CP, TRMT61A, RPL13, RP11-561B11.2, RPL23AP38, RPL13AP3, RPL12P12, RPL21P122, ZNF526, RAB13, RP11-23E10.4, GGTA2P, RP11-345J4.5, SH2D7, FAM133DP, TRAPPC5, CRLF2, RIOK1,
GCDH, USP27X, RP11-692M12.5, RP11-36C20.1, AL354828.1, CTC-479C5.12, AIPL1, ING4, RPL36, RAD9A, CCDC174, JOSD2, CCDC74BP1, IL32, GBP1P1, CTD-2090I13.3, OR8B6P, PSMD7, RP11-48B14.1, RP11-983G14.3, NSUN5, FAM221B, SHC1P2, RP11-24B13.2, MMAB,
RP11-113I24.1, PPM1N, RP11-93O17.2, RPS8P10, PPP1R27, ARL14EP, PTMAP1, CHID1, MRPL52, LYPD4, ANAPC7, PRPF6, SLC25A48, RP11-356M20.2, CWF19L2, FAM110A, C1orf35, RP11-354K4.1, THOC2, B3GALT4, DNAJC30, RPL5P24, TYW2, RPL5P12, TENT4B,
PSMC5, EIF5B, PTRH1, B3GNT4, CCDC34, ST13P15, PHKG2, PSMC3, RPL12P13, ABCF1, SRP72P1, SHCBP1L, AC111200.2, BCDIN3D, FRG1FP, EIF5AL1, GCC1, DMAC1, C17orf67, FIS1, GJD2, TTF1, HMGN1P38, HOXC9, ING2,
PPP1R14D, OR7E14P, AC009950.1, SLA2, SRP72, SLC17A8, EXOSC9, RP11-628J14.1, HAUS5, RPL12P42, CCNI2, SLC37A4, OGFOD2, GAGE1, CIMIP2A, RNPEPL1, CCL15, KLLN, SUGP1, CSTL1, PSMD10P2, FRG1EP, YBX1P1, SNX17, FAM78A,
ZNF688, RTF2, COG7, COA8, CDX2, MARCHF9, PGP, RP11-43P5.1, UBXN6, HMGN1P37, RP11-701I24.1, HS3ST1, EAPP, FIMP1, CHCHD5, MXD3, ARPC5L, RPL35A, RPL23AP31, PPP1R7, MED31, CMB9-22P13.1, RP11-820K3.2, WBP4, SNRNP48

Transcription factor: CREB3 (cAMP responsive element binding protein 3)
